Organism: Homo sapiens
Source: Harmonizome dataset CTD Gene-Chemical Interactions
Set type: chemical
Association: gene-chemical associations by manual literature curation
Measurement: association by literature curation

Genes (32):
ACHE, AGER, BAX, BCL2, CASP3, CHAT, CHRM1, DDIT3, GALK1, GLO1, HSPA5, IFNB1, IL1B, IL6, IRF3, JUN, LCT, MT-ND4, MT-ND6, MYD88, NFKB1, NOS2, OAT, PTGS2, RELA,
SLC2A2, SLC2A3, SLC5A1, TICAM1, TLR4, TNF, TP53

Set: Galactose
Link: http://ctdbase.org/detail.go?type=chem&acc=D005690
